Organism: Homo sapiens
Source: Probes & Drugs

Targets (42):
- CYP1B1 (cytochrome P450 family 1 subfamily B member 1): cellular pActivity 5.21
- ALOX15 (arachidonate 15-lipoxygenase): biochemical pActivity 5.5
- CASP7 (caspase 7): biochemical pActivity 4.7
- CYP1A2 (cytochrome P450 family 1 subfamily A member 2): cellular pActivity 5.62
- XPO1 (exportin 1): inhibitor; covalent
- TST (thiosulfate sulfurtransferase): biochemical pActivity 7.22
- FFP: biochemical pActivity 4.45
- ALDH1A1 (aldehyde dehydrogenase 1 family member A1): biochemical pActivity 4.6
- CYP3A4 (cytochrome P450 family 3 subfamily A member 4): biochemical pActivity 4.5
- MAOA (monoamine oxidase A): biochemical pActivity 5.31
- PFF0160C: inhibitor
- FBXO3 (F-box protein 3): biochemical pActivity 6.95
- MAP2K7 (mitogen-activated protein kinase kinase 7): cellular pActivity 4.85
- FTSZ: biochemical pActivity 4.8
- TRPA1 (transient receptor potential cation channel subfamily A member 1): cellular pActivity 6.34
- HSPD1 (heat shock protein family D (Hsp60) member 1): biochemical pActivity 5.2
- KDM4E (lysine demethylase 4E): biochemical pActivity 5.12
- GROL: biochemical pActivity 5.98
- MAP2K1 (mitogen-activated protein kinase kinase 1): biochemical pActivity 4.9
- MAPT (microtubule associated protein tau): biochemical pActivity 5.85
- REP: biochemical pActivity 4.77
- RORC (RAR related orphan receptor C): biochemical pActivity 5.08
- HPGD (15-hydroxyprostaglandin dehydrogenase): biochemical pActivity 4.6
- BLM (BLM RecQ like helicase): biochemical pActivity 4.5
- KMT2A (lysine methyltransferase 2A): biochemical pActivity 4.95
- HSPE1 (heat shock protein family E (Hsp10) member 1): biochemical pActivity 5.2
- MAPK1 (mitogen-activated protein kinase 1): biochemical pActivity 5.08
- RECQL (RecQ like helicase): biochemical pActivity 4.65
- TP53 (tumor protein p53): biochemical pActivity 5.3
- RAF1 (Raf-1 proto-oncogene, serine/threonine kinase): biochemical pActivity 4.6
- CYP1A1 (cytochrome P450 family 1 subfamily A member 1): cellular pActivity 5.57
- HSD17B10 (hydroxysteroid 17-beta dehydrogenase 10): biochemical pActivity 4.65
- ERBB2 (erb-b2 receptor tyrosine kinase 2): biochemical pActivity 4.51
- TPR (translocated promoter region, nuclear basket protein): biochemical pActivity 4.55
- CASP1 (caspase 1): biochemical pActivity 4.7
- KAT2B (lysine acetyltransferase 2B): inhibitor; biochemical pActivity 4.3
- MEN1 (menin 1): biochemical pActivity 4.95
- CDC25A (cell division cycle 25A): biochemical pActivity 6.16
- NSD1 (nuclear receptor binding SET domain protein 1): biochemical pActivity 5.24
- CDC25B (cell division cycle 25B): biochemical pActivity 5.51
- GROS: biochemical pActivity 5.98
- EP300 (EP300 lysine acetyltransferase): inhibitor; biochemical pActivity 4.6; cellular pActivity 5.2

Compound: PLUMBAGIN
